# sensory system

Organism: Danio rerio
Source: Alliance of Genome Resources curated wild-type expression
Aspect: zebrafish anatomy
Further genes annotated only to more specific terms: 5069

Nervous system responsible for transmitting sensory stimuli.

Genes expressed here (1):
- mir200a (microRNA 200a): (Larval:Protruding-mouth, RNA in situ) PMID:15919954

Identifier: ZFA:0000282
Synonyms: sensory systems
Parent terms: is a anatomical system; part of nervous system
Child terms with annotated genes: lateral line system (829); gustatory system (49); visual system (4152); vestibuloauditory system (763); olfactory system (1109)
